# P7/8L

Organism: Caenorhabditis elegans
Source: WormBase anatomy annotations

Postembryonic blast cells for ventral cord motorneurons, ventral hypodermis, vulva, male preanal ganglion; ventral hypodermis in L1

Genes expressed here (2):
- pal-1 (Homeobox protein pal-1): WBPaper00059061
- pax-3 (Paired box protein 3 homolog): WBPaper00049356

Identifier: WBbt:0004414
Parent terms: is a ventral cord blast cell
